Gene list: Geroderma osteodysplasticum
Species: Homo sapiens
Database: Enrichr library Rare Diseases AutoRIF ARCHS4 Predictions
Set type: genes associated with a disease
Resource: https://amp.pharm.mssm.edu/geneshot/

Genes (200):
PDCD6IP, TMED2, C6orf89, FKBP9, MYO1B, FLNA, TIMP2, CLMP, FSTL1, RALGAPB, CLIC4, MYO1C, TRAM2, MBTPS1, CHPF2, TRIP12, OSBP, SEC24D, CD248, WDR26, MYH9, RAD23B, COPG1, TRIO, NIBAN2,
ANTXR1, RAI14, P4HB, ANKRD52, SLC39A7, CANX, ETF1, LTBP1, SLC38A2, IL6ST, RNF169, UHMK1, EPRS1, CCDC47, HECTD1, PKM, CPD, COPA, FN1, ARCN1, CALU, ITGB1, ZDHHC5, ICMT, SPCS3,
TMEM43, FAM120A, DDR2, POFUT1, GNG12, MYOF, KIRREL1, FBN1, SLC7A1, TWF1, KIF13A, TRAM1, BTBD1, BIVM-ERCC5, TLN1, UGGT1, EEF2, BPNT2, SURF4, ITGBL1, VCP, CNOT1, SND1, CREB3L2, ERGIC1,
STRN, FAM114A1, ABL1, COL10A1, LMAN1, UBP1, WDR1, TMED7, SMG5, PIEZO1, AC090094.1, HDLBP, BLTP2, NUP98, PCDHGB5, TEAD1, CERS2, CDC50A, CTNNA1, ASCC3, COL6A3, ARFGEF2, GARS1, ALDH1L2, FNDC3B,
MTPN, GALNT5, CKAP4, CCDC80, AKT1, RPN1, NUP153, EXT1, MAPKAP1, SFRP4, ERBIN, ANO6, UBE3C, OSMR, IGF2R, COL12A1, UBQLN1, LAMC1, PRPF8, SP1, ARHGAP35, KDELR2, LRRC59, PICALM, FRMD6,
KIF5B, ANAPC1, PIP5K1A, EIF3B, CLTC, ACTR2, NDST1, DDB1, DNAJC13, PARVA, FUBP3, SEMA3C, ZDHHC20, IPO7, SLK, PRKDC, BDKRB2, CSDE1, LAMB1, SUPT6H, SETD7, COL5A1, COL5A2, CRIM1, CALR,
HUWE1, ADAM9, EHD2, SLC4A2, TRRAP, WASHC5, VCL, ATP13A3, NOMO1, TM9SF3, ATL3, CRTAP, SEC61A1, XPOT, TASOR2, SZRD1, UBR4, EIF4G1, NOP9, NOTCH2, GANAB, NUP205, NT5E, MED13L, KDELR3,
LARP1, ZFP91, ANGPTL2, SEC16A, EIF4B, IRAK1, ESYT2, CAPRIN1, NEK7, MED13, CCND1, GCN1, TWSG1, MLEC, AFF4, ATP11B, HDGF, TJP1, VEGFC, LOX, LRPPRC, SMARCD2, SLC1A5, USP32, TPM4
